Organism: Homo sapiens
Source: MSigDB 2026.2.Hs, GO biological process

Members (5):
- KIF26B (kinesin family member 26B)
- SALL1 (spalt like transcription factor 1)
- SMO (smoothened, frizzled class receptor)
- SOX8 (SRY-box transcription factor 8)
- SOX9 (SRY-box transcription factor 9)

Set: GOBP_RENAL_VESICLE_FORMATION
renal vesicle formation
Exact source: GO:0072033
